Organism: Mus musculus
Source: Gene Ontology annotations
Aspect: biological process
Evidence codes: IEA electronic annotation; ISO sequence orthology; ISS sequence or structural similarity

Genes annotated directly (6):
- Cd300lf (CD300 molecule like family member F): involved in, ISS; ISO
- Cd300a (CD300A molecule): involved in, ISO
- Tgfb1 (transforming growth factor, beta 1): involved in, IEA; ISO
- Smurf2 (SMAD specific E3 ubiquitin protein ligase 2): involved in, IEA; ISO
- Smad6 (SMAD family member 6): involved in, IEA; ISO
- Smurf1 (SMAD specific E3 ubiquitin protein ligase 1): involved in, ISO

GO term: negative regulation of MyD88-dependent toll-like receptor signaling pathway
Any process that stops, prevents, or reduces the frequency, rate, or extent of MyD88-dependent toll-like receptor signaling pathway.
Identifier: GO:0034125
Synonyms: negative regulation of MyD88-dependent TLR signaling pathway; negative regulation of MyD88-dependent toll-like receptor signalling pathway
Parent terms: is a negative regulation of toll-like receptor signaling pathway; is a regulation of MyD88-dependent toll-like receptor signaling pathway
Regulates: negatively regulates MyD88-dependent toll-like receptor signaling pathway
